phosphatidylinositol-4-phosphate phosphatase activity
Gallus gallus, Gene Ontology annotations

Catalysis of the reaction: a 1,2-diacyl-sn-glycero-3-phospho-(1D-myo-inositol 4-phosphate) + H2O = a 1,2-diacyl-sn-glycero-3-phospho-(1D-myo-inositol) + phosphate.

Identifier: GO:0043812
Synonyms: phosphatidylinositol 4-phosphate phosphatase activity
Parent terms: is a phosphatidylinositol phosphate 4-phosphatase activity; is a phosphatidylinositol monophosphate phosphatase activity
Aspect: molecular function
Evidence codes: IBA biological aspect of ancestor; IEA electronic annotation

Genes annotated directly (2):
- INPP5F (inositol polyphosphate-5-phosphatase F): enables, IBA
- SYNJ1 (synaptojanin 1): enables, IEA
